Organism: Homo sapiens
Source: miEAA, NPInter precursor

microRNAs (7):
- hsa-mir-107
- hsa-mir-122
- hsa-mir-148a
- hsa-mir-148b
- hsa-mir-216b
- hsa-mir-24-1
- hsa-mir-6838

microRNA set: NONHSAG022959
